Compounds and their targets, Probes & Drugs
Organism: Homo sapiens
Each line gives the genes, then the name.

TEAD4 (covalent; cellular pActivity 6.14) -> PD170150
TEAD4 (covalent; cellular pActivity 6.17) -> PD170147
TEAD4 (covalent; cellular pActivity 6.26) -> PD170152
TEAD4 (covalent; cellular pActivity 6.3) -> PD170141
TEAD4 (covalent; cellular pActivity 6.31) -> PD170145
TEAD4 (covalent; cellular pActivity 6.33) -> PD170133
TEAD4 (covalent; cellular pActivity 6.35) -> PD170134
TEAD4 (covalent; cellular pActivity 6.58) -> PD170132
TEC (biochemical pActivity 6.53); EGFR (biochemical pActivity 6.22); BTK (covalent; biochemical pActivity 7.91; cellular pActivity 7.91) -> PD235439
TEC (biochemical pActivity 6.75); BTK (covalent; biochemical pActivity 8.22; cellular pActivity 8.22) -> PD235448
TEC (biochemical pActivity 6.84); BTK (covalent; biochemical pActivity 8.3; cellular pActivity 8.3) -> PD235447
TEC (biochemical pActivity 6.87); BTK (covalent; biochemical pActivity 8.18; cellular pActivity 8.18) -> PD235445
TEC (biochemical pActivity 7.01); EGFR (biochemical pActivity 5.96); BTK (covalent; biochemical pActivity 8.6; cellular pActivity 8.6) -> PD235455
TEC (biochemical pActivity 7.11); EGFR (biochemical pActivity 6.89); BTK (covalent; biochemical pActivity 6.58; cellular pActivity 6.58) -> PD235454
TEC (biochemical pActivity 7.3); BTK (covalent; biochemical pActivity 8.36; cellular pActivity 8.36) -> PD235446
TEC (biochemical pActivity 8.54); BTK (covalent; biochemical pActivity 8.92; cellular pActivity 8.92); EGFR (biochemical pActivity 7.75) -> PD235432
TEC (cellular pActivity 7.43); EGFR (cellular pActivity 5.23); BTK (inhibitor; covalent; biochemical pActivity 8.36; cellular pActivity 7.7; drug target) -> Orelabrutinib
TEK (biochemical pActivity 5.22); KDR (biochemical pActivity 5.16); FLT1 (biochemical pActivity 4.52) -> PD119260
TEK (biochemical pActivity 5.92); AURKB (biochemical pActivity 5.19) -> PD119264
TEK (biochemical pActivity 6.08); GRK2 (inhibitor; biochemical pActivity 5.68); CLK3 (inhibitor; biochemical pActivity 6.06) -> SB-660566
TEK (biochemical pActivity 6.47) -> SB-625086-M
TEK (biochemical pActivity 7.55; cellular pActivity 7.09); KDR (biochemical pActivity 7.77) -> GW659386A
TEK (biochemical pActivity 8.01); FGFR4 (covalent) -> PD235522
TEK (inhibitor; biochemical pActivity 6.6) -> Tie2 Kinase Inhibitor
TEK (inhibitor; drug target) -> CE-245677
TERG_01703 (inhibitor; drug target); ERG11 (inhibitor) -> EFINACONAZOLE
TERT (biochemical pActivity 4.66); POL (biochemical pActivity 4.5) -> NSC13973
TERT (biochemical pActivity 4.91); APP (biochemical pActivity 6.22) -> ACRIDINE ORANGE
TERT (biochemical pActivity 5.07) -> DIDEOXY GUANOSINE TRIPHOSPHATE
TERT (biochemical pActivity 5.3) -> MKT-077
TERT (biochemical pActivity 5.51; cellular pActivity 5.08) -> PD180219
TERT (biochemical pActivity 5.52; cellular pActivity 5.82) -> ?-Rubromycin
TERT (biochemical pActivity 5.7; cellular pActivity 5.17) -> PD180221
TERT (biochemical pActivity 6.19; cellular pActivity 7.02) -> TMPYP4
TERT (biochemical pActivity 6.32; cellular pActivity 4.92) -> MST-312
TERT (biochemical pActivity 6.38; cellular pActivity 6.28) -> SYUIQ-5
TERT (biochemical pActivity 6.48) -> RHPS 4 methosulfate
TERT (biochemical pActivity 7.0) -> ISOMETAMIDIUM
TERT (biochemical pActivity 7.7) -> L2H2-6OTD (diformic)
TERT (cellular pActivity 4.8); PPARD (inhibitor) -> cis-Vaccenic Acid
